# breast carcinoma in situ

Organism: Xenopus tropicalis
Source: Alliance of Genome Resources disease annotations
Evidence codes: IEA electronic annotation

An in situ carcinoma that is located in the breast.

Associated genes (1):
- igf2r (insulin like growth factor 2 receptor): implicated via orthology, IEA based on IGF2R (Hsa)

Further genes annotated to more specific terms (57):
notch4, prkca, fosl1, kdrl, ccnd2, ptges, src, vegfb, areg, st14, birc5, cdkn1a, erbb3, LOC100496615, LOC734139, pgr, LOC116408900, akr1c2, ptgs2, tff3, socs2, bcl2, akr1c4, bnip3, ptk2,
erbb2, rela, mmp9.2, LOC116406435, LOC116409681, vegfa, XB5895996, stat5b, timp4, ccnd1, timp2, brca1, tert, casp6, socs1, erbb4, mmp2, tp53, hif1a, akr1c3, anxa1.3, LOC101733893, socs3, tymp, brca2,
ar, XB5802829, rb1, anxa1, top2a, pak2, LOC100494522

Identifier: DOID:8791
Synonyms: carcinoma in situ of breast; non-infiltrating carcinoma of breast
Parent terms: is a breast carcinoma; is a in situ carcinoma
Child terms with annotated genes: ductal carcinoma in situ (57); mammary Paget's disease (1)
